Set: plantar
Species: Homo sapiens
Database: Harmonizome dataset GeneRIF Biological Term Annotations
Set type: biological term
Association: gene-biological term associations from literature-supported statements describing functions of genes
Measurement: association by literature curation

Genes (8):
APOBEC3A, APOBEC3B, APOBEC3H, KLK14, KRT16, KRT6B, KRT6C, PON1
